# PMC6180304 F2

Organism: Homo sapiens
Source: Enrichr library PFOCR Pathways 2023
Set type: genes read from a pathway figure of a published paper
Resource: https://pfocr.wikipathways.org/

Genes (12):
IFNAR1, IFNAR2, IL6R, IRF9, JAK1, SIGLEC11, SOCS1, SOCS3, STAT1, STAT2, TSPO, TYK2

Study: PMC6180304
